Gene list: Megakaryocytes in Liver
Species: Homo sapiens
Database: Enrichr library Descartes Cell Types and Tissue 2021
Set type: marker genes of a cell type
Resource: https://descartes.brotmanbaty.org/bbi/human-gene-expression-during-development/

Genes (142):
- LY6G6E (lymphocyte antigen 6 family member G6E (pseudogene))
- ZYX (zyxin)
- IRAG1 (inositol 1,4,5-triphosphate receptor associated 1)
- PF4V1 (platelet factor 4 variant 1)
- CD40LG (CD40 ligand)
- MARCHF4 (membrane associated ring-CH-type finger 4)
- SPX (spexin hormone)
- CXCL3 (C-X-C motif chemokine ligand 3)
- SMIM12 (small integral membrane protein 12)
- CLEC2L (C-type lectin domain family 2 member L)
- SYTL4 (synaptotagmin like 4)
- NEXN-AS1 (NEXN antisense RNA 1)
- SLC35D3 (solute carrier family 35 member D3)
- LOXHD1 (lipoxygenase homology PLAT domains 1)
- DOK6 (docking protein 6)
- ITGA2B (integrin subunit alpha 2b)
- HBD (hemoglobin subunit delta)
- ALOX12 (arachidonate 12-lipoxygenase, 12S type)
- RGS18 (regulator of G protein signaling 18)
- LGALS12 (galectin 12)
- SEC14L5 (SEC14 like lipid binding 5)
- LIMS1 (LIM zinc finger domain containing 1)
- ITGA6 (integrin subunit alpha 6)
- CDH10 (cadherin 10)
- ARMC3 (armadillo repeat containing 3)
- NPM1P27 (nucleophosmin 1 pseudogene 27)
- DGKG (diacylglycerol kinase gamma)
- HTR2A (5-hydroxytryptamine receptor 2A)
- MAP1A (microtubule associated protein 1A)
- DGKI (diacylglycerol kinase iota)
- DNM3 (dynamin 3)
- CXCL2 (C-X-C motif chemokine ligand 2)
- GNB5 (G protein subunit beta 5)
- MED12L (mediator complex subunit 12L)
- TREML1 (triggering receptor expressed on myeloid cells like 1)
- NEXN (nexilin F-actin binding protein)
- CATSPER1 (cation channel sperm associated 1)
- CMTM5 (CKLF like MARVEL transmembrane domain containing 5)
- FLNA (filamin A)
- FERMT3 (FERM domain containing kindlin 3)
- STUM (stum, mechanosensory transduction mediator homolog)
- SRC (SRC proto-oncogene, non-receptor tyrosine kinase)
- ITGB3 (integrin subunit beta 3)
- KIAA0513 (KIAA0513)
- LINC00504 (long independently transcribed non-coding RNA 504)
- RAB3C (RAB3C, member RAS oncogene family)
- LEFTY1 (left-right determination factor 1)
- SLC24A3 (solute carrier family 24 member 3)
- MEGT1
- GLYATL1P1 (glycine-N-acyltransferase like 1 pseudogene 1)
- EFHC2 (EF-hand domain containing 2)
- ADCY6 (adenylate cyclase 6)
- GPR87 (G protein-coupled receptor 87)
- RSPH1 (radial spoke head component 1)
- FCER1A (Fc epsilon receptor Ia)
- MYO3B (myosin IIIB)
- SELP (selectin P)
- PLXNB3 (plexin B3)
- PTCRA (pre T cell antigen receptor alpha)
- ANKRD18DP (ankyrin repeat domain 18D, pseudogene)
- LINC00989 (long independently transcribed non-coding RNA 989)
- PRKAR2B (protein kinase cAMP-dependent type II regulatory subunit beta)
- LIPH (lipase H)
- NLK (nemo like kinase)
- ACRBP (acrosin binding protein)
- MYOM1 (myomesin 1)
- TNNI3 (troponin I3, cardiac type)
- NRGN (neurogranin)
- MMRN1 (multimerin 1)
- ATP13A4 (ATPase 13A4)
- MYEOV (myeloma overexpressed)
- SAXO6 (stabilizer of axonemal microtubules 6)
- GP9 (glycoprotein IX platelet)
- ARHGAP18 (Rho GTPase activating protein 18)
- MPP7 (MAGUK p55 scaffold protein 7)
- TLN1 (talin 1)
- AQP10 (aquaporin 10)
- COL24A1 (collagen type XXIV alpha 1 chain)
- LAT (linker for activation of T cells)
- SETP11 (SET pseudogene 11)
- SLC9A1 (solute carrier family 9 member A1)
- CD226 (CD226 molecule)
- LRP12 (LDL receptor related protein 12)
- ACTN1-DT (ACTN1 divergent transcript)
- CDC14B (cell division cycle 14B)
- ANO2 (anoctamin 2)
- FAM157C (family with sequence similarity 157 member C)
- VEPH1 (ventricular zone expressed PH domain containing 1)
- MPIG6B (megakaryocyte and platelet inhibitory receptor G6b)
- CASS4 (Cas scaffold protein family member 4)
- STX1A (syntaxin 1A)
- PLEK (pleckstrin)
- GP1BA (glycoprotein Ib platelet subunit alpha)
- GRM3 (glutamate metabotropic receptor 3)
- FBXO40 (F-box protein 40)
- HEATR9 (HEAT repeat containing 9)
- THBS1 (thrombospondin 1)
- TMEM91 (transmembrane protein 91)
- SLC37A1 (solute carrier family 37 member 1)
- PPBP (pro-platelet basic protein)
- LY6G6F (lymphocyte antigen 6 family member G6F)
- TUBA4A (tubulin alpha 4a)
- EGF (epidermal growth factor)
- F13A1 (coagulation factor XIII A chain)
- ELOVL7 (ELOVL fatty acid elongase 7)
- NBEAL2 (neurobeachin like 2)
- PRSS27 (serine protease 27)
- SIAE (sialic acid acetylesterase)
- HPSE (heparanase)
- RAP1B (RAP1B, member of RAS oncogene family)
- PIRAT1 (PU.1 (SPI1) induced regulator of S100A8 and S100A9 alarmin transcription 1)
- PROSER2 (proline and serine rich 2)
- TUBA8 (tubulin alpha 8)
- SEPTIN5 (septin 5)
- TRPC6 (transient receptor potential cation channel subfamily C member 6)
- PF4 (platelet factor 4)
- GP6 (glycoprotein VI platelet)
- CNST (consortin, connexin sorting protein)
- CMTM2 (CKLF like MARVEL transmembrane domain containing 2)
- LINC01565 (long independently transcribed non-coding RNA 1565)
- LTBP1 (latent transforming growth factor beta binding protein 1)
- PADI4 (peptidyl arginine deiminase 4)
- PCP2 (Purkinje cell protein 2)
- GP5 (glycoprotein V platelet)
- RAB27B (RAB27B, member RAS oncogene family)
- PDE5A (phosphodiesterase 5A)
- ACTN1 (actinin alpha 1)
- Y RNA
- MYCBPAP (MYCBP associated protein)
- C3orf52 (chromosome 3 open reading frame 52)
- TMEM40 (transmembrane protein 40)
- FHOD1 (formin homology 2 domain containing 1)
- INHBA-AS1 (INHBA antisense RNA 1)
- RNU6-299P (RNA, U6 small nuclear 299, pseudogene)
- TGFB1 (transforming growth factor beta 1)
- RUFY1 (RUN and FYVE domain containing 1)
- LGALSL (galectin like)
- F2RL3 (F2R like thrombin or trypsin receptor 3)
- TUBB1 (tubulin beta 1 class VI)
- LINC00534 (long independently transcribed non-coding RNA 534)
- LCN2 (lipocalin 2)
- XYLT2 (xylosyltransferase 2)
